Relations of Saccharomyces cerevisiae EXO1 in curated interaction databases, through Pathway Commons

EXO1 interacts with MLH1 (IntAct/BioGRID) [PMID 11481425, 11901110, 12042306, 12529393, 17602897, 19015241 and 1 more]; MSH2 (IntAct/BioGRID) [PMID 9207118, 9826691, 10835383, 17602897, 17720936]; PMS1 (IntAct) [PMID 23435383]; SSA1 (IntAct) [PMID 19536198]; SSA2 (IntAct) [PMID 19536198].